Organism: Homo sapiens
Source: LncTarD

Negatively regulated targets (1):
- GLP1R (glucagon like peptide 1 receptor): Pancreatic cancer, transcriptional regulation, cell proliferation(+);cell migration(+);cell invasion(+);apoptosis process(-);cAMP/PKA signaling pathway(-); PMID 29843149

Regulator (lncRNA or gene): LINC01121 (long independently transcribed non-coding RNA 1121)
